LOC374443
Homo sapiens, miEAA, NPInter mature

microRNAs (4):
hsa-miR-182-3p, hsa-miR-193b-3p, hsa-miR-221-3p, hsa-miR-491-3p
